microRNA set: regulation of mitochondrial fusion (GO:0010635)
Species: Homo sapiens
Database: miEAA, GO Annotations indirect mature

microRNAs (6):
- hsa-let-7e-5p
- hsa-miR-135b-5p
- hsa-miR-26b-5p
- hsa-miR-30c-5p
- hsa-miR-423-5p
- hsa-miR-484
